# erythrocyte differentiation

Organism: Bos taurus
Source: Gene Ontology annotations
Aspect: biological process
Evidence codes: IBA biological aspect of ancestor; IEA electronic annotation; ISS sequence or structural similarity

The process in which a myeloid precursor cell acquires specializes features of an erythrocyte.

Genes annotated directly (13):
- HSPA9 (heat shock protein family A (Hsp70) member 9): involved in, ISS; IEA
- SLC25A5 (solute carrier family 25 member 5): involved in, ISS
- EPO (erythropoietin): involved in, ISS; IBA; IEA
- FLVCR1 (FLVCR choline and heme transporter 1): involved in, IBA; IEA
- UFL1 (UFM1 specific ligase 1): involved in, IEA; ISS
- CDIN1 (CDAN1 interacting nuclease 1): involved in, IEA; ISS; IBA
- SLC25A38 (solute carrier family 25 member 38): involved in, ISS; IEA
- ATP5IF1 (ATP synthase inhibitory factor subunit 1): involved in, ISS; IBA
- KIT (KIT proto-oncogene, receptor tyrosine kinase): involved in, ISS
- ZFPM1 (zinc finger protein, FOG family member 1): involved in, IBA
- AHSP (alpha hemoglobin stabilizing protein): involved in, IEA; IBA
- CASP3 (caspase 3): involved in, IBA; IEA
- UBA5 (ubiquitin like modifier activating enzyme 5): involved in, IEA; ISS

Genes annotated directly: involved in, IEA (12):
MYB, HCLS1, RCOR1, BAP1, KMT2E, SLC1A5, TAL1, GATA1, A0AAF6YQ55, JAK2, KCNQ1, MPIG6B

Further genes annotated to more specific terms (24):
- NCKAP1L (NCK associated protein 1 like)
- HBE4 (hemoglobin, beta, epsilon 4)
- E1BAP8
- HBM (hemoglobin subunit mu)
- HBB (hemoglobin, beta)
- HEATR3 (HEAT repeat containing 3)
- HBZ (hemoglobin subunit zeta)
- ABCB10 (ATP binding cassette subfamily B member 10)
- CDK5RAP3 (CDK5 regulatory subunit associated protein 3)
- NEMP1 (nuclear envelope integral membrane protein 1)
- HBA (hemoglobin, alpha 2)
- HBE1 (hemoglobin, epsilon 1)
- BCL6 (BCL6 transcription repressor)
- LOC107131172 (hemoglobin fetal subunit beta-like)
- CEBPG (CCAAT enhancer binding protein gamma)
- SH2B3 (SH2B adaptor protein 3)
- DMTN (dematin actin binding protein)
- LYAR (Ly1 antibody reactive)
- MED1 (mediator complex subunit 1)
- HBG (hemoglobin, gamma)
- HBE2 (globin, beta, epsilon 2)
- G6PD (glucose-6-phosphate dehydrogenase)
- PLEK2 (pleckstrin 2)
- SMIM1 (small integral membrane protein 1)

Identifier: GO:0030218
Synonyms: erythrocyte cell differentiation; erythropoiesis; RBC differentiation; red blood cell differentiation
Parent terms: is a myeloid cell differentiation; part of erythrocyte homeostasis
Child terms with annotated genes: enucleate erythrocyte differentiation (3); nucleate erythrocyte differentiation (2); erythrocyte development (24); definitive erythrocyte differentiation (1)
